TMEM203 (Homo sapiens): relations recorded in curated interaction databases

TMEM203 interacts with ANK1 (IntAct/BioGRID) [PMID 32296183]; AQP6 (IntAct/BioGRID) [PMID 32296183]; ATP6AP2 (IntAct/BioGRID) [PMID 32296183]; CD3G (IntAct/BioGRID) [PMID 32296183]; CNR2 (IntAct/BioGRID) [PMID 32296183]; CPLX4 (IntAct/BioGRID) [PMID 32296183]; CREB3 (IntAct/BioGRID) [PMID 21516116, 31515488]; CREB3L1 (IntAct/BioGRID) [PMID 32296183]; EBP (IntAct/BioGRID) [PMID 32296183]; EIF3H (BioGRID) [PMID 19615732]; ELOVL4 (IntAct/BioGRID) [PMID 32296183]; ERGIC3 (IntAct/BioGRID) [PMID 32296183]; FAM174A (IntAct/BioGRID) [PMID 32296183]; FAM209A (IntAct/BioGRID) [PMID 32296183]; FFAR2 (IntAct/BioGRID) [PMID 32296183]; HSD17B11 (IntAct/BioGRID) [PMID 32296183]; HSD17B13 (IntAct/BioGRID) [PMID 32296183]; KCNJ6 (IntAct/BioGRID) [PMID 32296183]; LMNA (BioGRID) [PMID 24623722]; LY6G6C (IntAct/BioGRID) [PMID 32296183]; MANBAL (IntAct/BioGRID) [PMID 32296183]; MFSD5 (IntAct/BioGRID) [PMID 32296183]; MMD (IntAct/BioGRID) [PMID 32296183]; PDZK1IP1 (IntAct/BioGRID) [PMID 32296183]; RETREG3 (IntAct/BioGRID) [PMID 32296183].
TMEM203 interacts with RMDN3 (IntAct/BioGRID) [PMID 32296183]; RNASEK (IntAct/BioGRID) [PMID 32296183]; SLC10A6 (IntAct/BioGRID) [PMID 32296183]; SLC18A1 (IntAct/BioGRID) [PMID 32296183]; SSMEM1 (IntAct/BioGRID) [PMID 32296183]; STOM (IntAct/BioGRID) [PMID 32296183]; STX4 (IntAct/BioGRID) [PMID 32296183]; TIMMDC1 (IntAct/BioGRID) [PMID 32296183]; TMEM14B (IntAct/BioGRID) [PMID 32296183]; TMEM234 (IntAct/BioGRID) [PMID 32296183]; TMEM31 (BioGRID) [PMID 32296183]; TMEM52B (IntAct/BioGRID) [PMID 32296183]; TMEM60 (IntAct/BioGRID) [PMID 32296183]; TMEM86B (IntAct/BioGRID) [PMID 32296183]; TMX2 (IntAct/BioGRID) [PMID 32296183]; TOP3B (BioGRID) [PMID 35748872].